Organism: Homo sapiens
Source: Harmonizome dataset TargetScan Predicted Conserved microRNA Targets
Set type: microRNA
Association: target gene-microRNA associations predicted using conserved miRNA seed sequences
Measurement: association by computational motif search

Genes (8):
- NOG (noggin)
- SIX2 (SIX homeobox 2)
- SLC6A6 (solute carrier family 6 member 6)
- MAP4 (microtubule associated protein 4)
- TFAP2B (transcription factor AP-2 beta)
- AQP4 (aquaporin 4)
- CNP (2',3'-cyclic nucleotide 3' phosphodiesterase)
- NAV2 (neuron navigator 2)

Gene set: hsa-miR-4671-5p
Link: http://www.targetscan.org/cgi-bin/targetscan/vert_70/targetscan.cgi?mirg=hsa-miR-4671-5p
